Organism: Mus musculus
Source: miEAA, miRWalk GO mature

microRNAs (5):
mmu-miR-125b-5p mmu-miR-15a-5p mmu-miR-34b-5p mmu-miR-362-5p mmu-miR-758-3p

microRNA set: GO0051461 positive regulation of corticotropin secretion
